T helper cell, Undefined
Homo sapiens, CellMarker 2.0

Cell Ontology: CL:0000912
Tissue: Undefined
Condition: normal

Marker genes (41):
- CCR10 (C-C motif chemokine receptor 10): company (PMID )
- CCR3 (C-C motif chemokine receptor 3): reported as CD193; company (PMID )
- CCR4 (C-C motif chemokine receptor 4): reported as CD194; company (PMID )
- CCR5 (C-C motif chemokine receptor 5): reported as CD195; company (PMID )
- CCR6 (C-C motif chemokine receptor 6): reported as CD196; company (PMID )
- CD165: company (PMID )
- CD198: company (PMID )
- CD1A (CD1a molecule): company (PMID )
- CD200 (CD200 molecule): company (PMID )
- CD3: company (PMID )
- CD34 (CD34 molecule): company (PMID )
- CD38 (CD38 molecule): company (PMID )
- CD4 (CD4 molecule): company (PMID )
- CD45RA: company (PMID )
- CD45RO: company (PMID )
- CD5 (CD5 molecule): company (PMID )
- CD7 (CD7 molecule): company (PMID )
- CXCR3 (C-X-C motif chemokine receptor 3): reported as CD183; company (PMID )
- CXCR5 (C-X-C motif chemokine receptor 5): reported as CD185; company (PMID )
- ENTPD1 (ectonucleoside triphosphate diphosphohydrolase 1): reported as CD39; company (PMID )
- FASLG (Fas ligand): reported as CD178; company (PMID )
- FLT3 (fms related receptor tyrosine kinase 3): company (PMID )
- IL-13alpha1: company (PMID )
- IL-21R: company (PMID )
- IL12RB1 (interleukin 12 receptor subunit beta 1): reported as CD212; company (PMID )
- IL18R1 (interleukin 18 receptor 1): reported as CD218a; company (PMID )
- IL2RA (interleukin 2 receptor subunit alpha): reported as CD25; company (PMID )
- IL6R (interleukin 6 receptor): reported as CD126; company (PMID )
- IL7R (interleukin 7 receptor): reported as CD127; company (PMID )
- IL9 (interleukin 9): reported as IL-9; company (PMID )
- ITGAE (integrin subunit alpha E): reported as CD103; company (PMID )
- KLRB1 (killer cell lectin like receptor B1): reported as CD161; company (PMID )
- MME (membrane metalloendopeptidase): reported as CD10; company (PMID )
- NT5E (5'-nucleotidase ecto): reported as CD73; company (PMID )
- PDCD1 (programmed cell death 1): reported as CD279; company (PMID )
- PDGFRA (platelet derived growth factor receptor alpha): company (PMID )
- PDGFRB (platelet derived growth factor receptor beta): company (PMID )
- PTGDR2 (prostaglandin D2 receptor 2): reported as CD294; company (PMID )
- SELL (selectin L): reported as CD62L; company (PMID )
- SELP (selectin P): reported as CD62; company (PMID )
- TCR alpha/beta: company (PMID )
